Neuropathy, Hereditary Sensory And Autonomic, Type IIA
Homo sapiens, DisGeNET, curated associations

UMLS: C2752089
Class: Disease or Syndrome

Associated genes (4):
- WNK1 (WNK lysine deficient protein kinase 1): score 0.60; CTD, GENOMICS_ENGLAND; 4 papers
- KIF1A (kinesin family member 1A): score 0.40; CTD; 0 papers
- SCN9A (sodium voltage-gated channel alpha subunit 9): score 0.40; CTD; 0 papers
- RETREG1 (reticulophagy regulator 1): score 0.30; CTD; 0 papers
